Organism: Homo sapiens
Source: miEAA, GO Annotations indirect mature

microRNAs (97):
hsa-miR-103a-3p hsa-miR-105-5p hsa-miR-107 hsa-miR-1263 hsa-miR-1303 hsa-miR-141-3p hsa-miR-145-5p hsa-miR-150-3p hsa-miR-155-5p hsa-miR-15a-5p hsa-miR-15b-5p hsa-miR-16-5p hsa-miR-186-5p hsa-miR-193b-5p hsa-miR-195-5p hsa-miR-197-3p hsa-miR-200a-3p hsa-miR-215-3p hsa-miR-221-3p hsa-miR-222-3p hsa-miR-24-3p hsa-miR-302b-5p hsa-miR-302c-5p hsa-miR-302d-5p hsa-miR-30a-5p
hsa-miR-31-3p hsa-miR-3120-5p hsa-miR-3133 hsa-miR-3136-3p hsa-miR-3149 hsa-miR-3155a hsa-miR-3155b hsa-miR-3156-3p hsa-miR-3166 hsa-miR-320a-3p hsa-miR-3614-5p hsa-miR-365a-3p hsa-miR-365b-3p hsa-miR-3663-5p hsa-miR-3671 hsa-miR-3677-5p hsa-miR-378a-5p hsa-miR-411-5p hsa-miR-424-5p hsa-miR-425-5p hsa-miR-4257 hsa-miR-4284 hsa-miR-4301 hsa-miR-4307 hsa-miR-431-5p
hsa-miR-4310 hsa-miR-4326 hsa-miR-4524a-5p hsa-miR-4524b-5p hsa-miR-455-3p hsa-miR-4643 hsa-miR-4652-3p hsa-miR-466 hsa-miR-4716-5p hsa-miR-4743-3p hsa-miR-4747-3p hsa-miR-4778-5p hsa-miR-4781-3p hsa-miR-4789-3p hsa-miR-483-5p hsa-miR-484 hsa-miR-497-5p hsa-miR-503-5p hsa-miR-520d-5p hsa-miR-524-5p hsa-miR-548u hsa-miR-5587-5p hsa-miR-607 hsa-miR-6074 hsa-miR-6077
hsa-miR-6131 hsa-miR-633 hsa-miR-645 hsa-miR-6504-3p hsa-miR-6735-3p hsa-miR-6773-3p hsa-miR-6801-5p hsa-miR-6811-3p hsa-miR-6832-5p hsa-miR-6838-5p hsa-miR-6843-3p hsa-miR-6847-5p hsa-miR-6848-3p hsa-miR-6873-5p hsa-miR-6888-3p hsa-miR-7155-3p hsa-miR-7157-5p hsa-miR-7161-5p hsa-miR-7853-5p hsa-miR-874-5p hsa-miR-944 hsa-miR-9500

microRNA set: negative regulation of transport (GO:0051051)
